Set: BRD4
Species: Homo sapiens
Database: Harmonizome dataset Pathway Commons Protein-Protein Interactions
Description: bromodomain containing 4. The protein encoded by this gene is homologous to the murine protein MCAP, which associates with chromosomes during mitosis, and to the human RING3 protein, a serine/threonine kinase. Each of these proteins contains two bromodomains, a conserved sequence motif which may be involved in chromatin targeting. This gene has been implicated as the chromosome 19 target of translocation t(15;19)(q13;p13.1), which defines an upper respiratory tract carcinoma in young people. Two alternatively spliced transcript variants have been described. [provided by RefSeq, Jul 2008] (NCBI Entrez Gene Database, 23476)
Link: http://www.ncbi.nlm.nih.gov/gene/23476
Set type: interacting protein
Association: protein-protein associations from low-throughput or high-throughput protein-protein interaction data
Measurement: association by data aggregation

Genes (668):
AAK1, ABCF1, ABCF3, ABL2, ACOX3, ACTB, ACTL6A, ACTN4, ACTR1A, ACTR2, ACVR1, ACVR2B, ADAM28, ADK, ADNP, AFF1, AFF4, AFG2A, AHNAK, AHRR, AKAP8, ALDOA, ALPK3, ANAPC1, ANAPC2,
ANAPC7, ANLN, ANXA11, ANXA2, ANXA7, AP1B1, AP2A1, AP2M1, AR, ARCN1, ARFIP1, ARGLU1, ARHGEF1, ARHGEF2, ARID1A, ATAD3B, ATF2, ATP5F1B, AURKA, AURKB, AZI2, BAZ1A, BCAS2, BCLAF1, BID,
BMP2K, BMPR1A, BRAF, BRD2, BRD3, BRD7, BRD8, BTAF1, BTK, BUB1, BUB1B, BUB3, BZW1, C2CD5, C7orf25, C8orf33, CAD, CAMK2G, CAMKK2, CAPG, CAPZA1, CARD10, CCNB1, CCNC, CCNH,
CCNT1, CCNT2, CCT2, CCT3, CCT4, CCT5, CCT6A, CCT7, CCT8, CDC16, CDC20, CDC23, CDC27, CDC5L, CDC73, CDK1, CDK13, CDK2, CDK5, CDK7, CDK8, CDK9, CDKN2AIP, CHD1L, CHD8,
CHEK1, CHERP, CHFR, CKAP5, CLASP1, CLDN1, CLINT1, CLK1, CNOT1, CNOT10, CNOT12, CNOT3, COPA, COPB1, COPB2, COPG1, COPG2, COPS5, COQ8A, CPSF2, CPSF3, CPSF7, CRK, CSE1L, CSK,
CSNK1A1, CSNK1D, CSNK1E, CSNK1G3, CSNK2A1, CSNK2A2, CSNK2B, CSTF3, CTNNA1, CTNND1, CUL1, CWC15, DCTN2, DCTPP1, DDB1, DDX17, DDX19A, DDX19B, DDX39A, DDX39B, DDX3X, DDX41, DDX42, DDX47, DDX5,
DDX6, DEPDC7, DIAPH1, DIDO1, DMAP1, DNAJA1, DNM1L, DNM2, DOCK5, DOCK8, DOK1, DOK2, DRG1, DSP, DTYMK, DYNC1H1, DYNC1LI1, DYNC1LI2, DYRK1A, ECT2, EDC4, EEF1A1, EFTUD2, EHD1, EHD4,
EHMT1, EIF2AK1, EIF2AK4, EIF2B4, EIF2D, EIF2S3, EIF3B, EIF3G, EIF3I, EIF3J, EIF4A1, EIF4A2, EIF4A3, EIF4G2, EIF5B, ELAVL1, ELF2, ELP1, ENAH, EP300, EPB41L3, EPHB1, EPHB2, EPHB4, EPPK1,
EPS8L2, ERAL1, ERCC1, ERCC6L, ETF1, ETV6, EWSR1, EXOC2, EXOC4, EXOC5, EXOC7, EXOSC10, FAF1, FANCD2, FANCI, FASN, FEN1, FER, FERMT1, FHOD1, FUS, GAK, GAPDH, GAPVD1, GATAD2A,
GCN1, GEMIN4, GEMIN6, GMPS, GNAS, GNB3, GOLGB1, GPS2, GRB2, GSDME, GSK3A, GSK3B, GTF2I, GTF3C2, GTF3C5, GTPBP1, GULP1, H3C15, H3C2, H4C6, HAUS7, HBS1L, HCK, HDAC1, HDAC2,
HDLBP, HELLS, HEXIM1, HIC2, HIP1R, HIPK1, HIRA, HLTF, HNF4A, HNRNPA2B1, HNRNPC, HNRNPF, HNRNPH1, HNRNPK, HNRNPM, HNRNPU, HRNR, HSP90AA1, HSP90AB1, HSP90B1, HSPA12A, HSPA5, HSPA6, HSPA8, HSPB1,
HSPD1, HUWE1, ILF2, INPPL1, INTS1, INTS3, INTS6, INTS8, IPO5, IPO7, IPO9, IQGAP1, ITPK1, JAK1, JAK2, JMJD6, KANSL1, KAT8, KDM1A, KDM5B, KDM5C, KHDRBS1, KIF11, KIF21A, KIF2C,
KIF4A, KIT, KNL1, KPNA2, KPNB1, LAS1L, LENG9, LIMS1, LMNA, LMO7, LRRC1, LRRC40, LRWD1, LSM14A, LYN, MACF1, MAD1L1, MAGEE2, MAP2K4, MAP2K7, MAP3K3, MAP3K4, MAP4K2, MAP7, MAPK1,
MAPK14, MAPK3, MAPK9, MARK1, MARK2, MARK4, MATR3, MDN1, MED1, MED12, MED12L, MED13, MED14, MED15, MED16, MED17, MED24, MED26, MED4, MELK, MESD, MLLT1, MNAT1, MPP2, MRE11,
MSH2, MSH6, MTA2, MTA3, MTOR, MTREX, MVP, MYBBP1A, MYH9, MYO15B, NACC1, NAT10, NBN, NCAPD2, NCAPH, NCK1, NCK2, NCOR1, NDC80, NEK11, NEK9, NELFB, NF1, NFKB2, NIBAN2,
NIPBL, NLK, NONO, NPM1, NQO2, NRG1, NSF, NSUN5, NTRK1, NUDC, NUDT21, NUF2, NUP107, NUP155, NUP93, ORC2, ORC3, OXSR1, PAK4, PARP1, PARVA, PARVB, PCBP1, PCBP2, PCNT,
PDE4A, PDLIM7, PELO, PFKM, PFKP, PHGDH, PICALM, PIK3R1, PKMYT1, PKN1, PKN2, PKN3, PLEC, PLK1, PLK4, PLRG1, PNN, POLD1, POLR1C, POLR2A, POLR3D, POLR3E, PPFIA1, PPM1D, PPP1CA,
PPP2R1A, PRCC, PRKAA1, PRKAB2, PRKCB, PRKCD, PRKCQ, PRKD2, PRKDC, PRP4K, PRPF19, PRPF3, PRPF40A, PRPF6, PRPF8, PSMC1, PSMC2, PSMC3, PSMC4, PSMC5, PSMC6, PSMD1, PSMD11, PSMD12, PSMD13,
PSMD2, PSMD3, PSTPIP2, PTBP1, PTBP2, PTBP3, PTK2, PTK2B, PTPN18, PUM1, RACGAP1, RAD18, RAD50, RALY, RANBP2, RANGAP1, RAVER1, RBBP4, RBBP5, RBBP7, RBM17, RBM39, RBM4, RBM45, RBM7,
RBMX, RCOR1, RFC1, RFC2, RFC3, RFC4, RFC5, RFX1, RFX5, RIF1, RIPK2, RNF130, RNF17, RNF32-DT, ROCK2, RPL13, RPL22, RPL24, RPL31, RPL6, RPLP0, RPS13, RPS6KA1, RPS6KA2, RPS6KA4,
RPS6KB2, RTCB, RUVBL1, RUVBL2, RXRB, SACK1A, SART1, SCAF8, SCRIB, SCYL2, SEC23A, SEC24C, SEH1L, SENP3, SEPTIN9, SETX, SF3A1, SF3A2, SF3A3, SF3B1, SF3B2, SF3B3, SFI1, SFPQ, SHC1,
SHROOM3, SIK2, SIK3, SIN3A, SIPA1, SLK, SMARCA5, SMARCAD1, SMARCB1, SMARCC1, SMARCC2, SMARCD1, SMARCE1, SMC1A, SMC2, SMC3, SMC4, SMCHD1, SMN2, SNAPC4, SNRNP200, SNRNP40, SNRNP70, SNRPA, SNRPA1,
SNRPD1, SNRPD3, SNRPE, SNW1, SNX12, SNX2, SPEG, SPEN, SPTAN1, SPTBN1, SRC, SREK1, SRP54, SRP68, SRP72, SRRM1, SRRM2, SRSF1, SRSF4, SRSF7, SSUH2, STAB1, STAG2, STAT3, STK24,
SUGT1, SUMO1, SUMO2, SUPT16H, SYK, SYMPK, TAF15, TAF5L, TANC2, TANK, TAOK3, TARDBP, TBK1, TBL1XR1, TCERG1, TCP1, TEC, TGFBR1, THAP1, THRAP3, TIAL1, TLN1, TLN2, TMEM94, TMOD3,
TMPO, TMX1, TNFAIP2, TNIK, TNK1, TNK2, TNPO1, TPR, TPX2, TRAP1, TRIM21, TRIM28, TRIP13, TRMT1L, TRRAP, TRUB1, TSG101, TTN, TUBA1B, TUBA1C, TUBA4A, TUBB, TUBB4B, TUBG1, TUBGCP2,
TUBGCP3, TUBGCP4, TWF1, TYK2, U2AF1, U2AF2, U2SURP, UBA5, UBC, UBE2M, UBE2N, UBE2S, UBL4A, UBN1, UCHL5, ULK3, UMPS, UNC45A, UPF1, UPF2, USO1, USP10, USP24, USP39, VIM,
VPS33A, VPS33B, VPS36, VPS51, WDR18, WDR33, WEE1, WRNIP1, XPO5, XRN2, YEATS4, YES1, YLPM1, YWHAE, YWHAZ, ZBTB7C, ZC3HC1, ZNF638
